# regulation of protein localization to cell-cell junction

Organism: Bos taurus
Source: Gene Ontology annotations
Aspect: biological process
Evidence codes: IEA electronic annotation

Any process that modulates the frequency, rate or extent of protein localization to cell-cell junction.

Genes annotated directly (1):
- ZDHHC7 (zinc finger DHHC-type palmitoyltransferase 7): involved in, IEA

Further genes annotated to more specific terms (2):
- PECAM1 (platelet and endothelial cell adhesion molecule 1)
- DSG3 (desmoglein 3)

Identifier: GO:0150106
Parent terms: is a regulation of protein localization
Regulates: regulates protein localization to cell-cell junction
Child terms with annotated genes: positive regulation of protein localization to cell-cell junction (2); regulation of protein localization to adherens junction (1)
